BAT3 complex binding
Macaca mulatta, Gene Ontology annotations

Binding to a BAT3 complex.

Identifier: GO:1904288
Synonyms: Bag6 complex binding; BAG6-UBL4A-TRC35 complex binding
Parent terms: is a protein-containing complex binding
Aspect: molecular function
Evidence codes: IEA electronic annotation

Genes annotated directly: enables, IEA (4):
- AMFR (autocrine motility factor receptor)
- SGTA (small glutamine rich tetratricopeptide repeat co-chaperone alpha)
- USP13 (ubiquitin specific peptidase 13)
- VCP (valosin containing protein)
